# decreased circulating calcium level

Organism: Mus musculus (genes given as human orthologs)
Source: Harmonizome dataset MPO Gene-Phenotype Associations
Set type: phenotype
Association: gene-phenotype associations from phenotyping studies of knockout mice
Measurement: association by various assays depending on phenotype

Genes (35):
- ABCB4 (ATP binding cassette subfamily B member 4)
- ACSL4 (acyl-CoA synthetase long chain family member 4)
- ARID4A (AT-rich interaction domain 4A)
- CASR (calcium sensing receptor)
- CLDN4 (claudin 4)
- CUL7 (cullin 7)
- CYB561 (cytochrome b561)
- CYP27B1 (cytochrome P450 family 27 subfamily B member 1)
- DDOST (dolichyl-diphosphooligosaccharide--protein glycosyltransferase non-catalytic subunit)
- FAM20C (FAM20C golgi associated secretory pathway kinase)
- GCM2 (GCM transcription factor 2)
- GNAS (GNAS complex locus)
- IL6ST (interleukin 6 cytokine family signal transducer)
- ITGB3 (integrin subunit beta 3)
- LYPD3 (LY6/PLAUR domain containing 3)
- MED11 (mediator complex subunit 11)
- MGAT2 (alpha-1,6-mannosyl-glycoprotein 2-beta-N-acetylglucosaminyltransferase)
- PEDS1 (plasmanylethanolamine desaturase 1)
- PHEX (phosphate regulating endopeptidase X-linked)
- PITPNM1 (phosphatidylinositol transfer protein membrane associated 1)
- PLVAP (plasmalemma vesicle associated protein)
- PPP3CA (protein phosphatase 3 catalytic subunit alpha)
- PTH (parathyroid hormone)
- RNF7 (ring finger protein 7)
- SAG (S-antigen visual arrestin)
- SCGB1A1 (secretoglobin family 1A member 1)
- SLC34A2 (solute carrier family 34 member 2)
- SLC38A10 (solute carrier family 38 member 10)
- TFAP2B (transcription factor AP-2 beta)
- TOX3 (TOX high mobility group box family member 3)
- TRPV5 (transient receptor potential cation channel subfamily V member 5)
- USP24 (ubiquitin specific peptidase 24)
- VDR (vitamin D receptor)
- WWOX (WW domain containing oxidoreductase)
- XPNPEP1 (X-prolyl aminopeptidase 1)

Link: http://www.informatics.jax.org/searches/Phat.cgi?id=MP:0000195
